# erythematosus

Organism: Homo sapiens
Source: Harmonizome dataset GeneRIF Biological Term Annotations
Set type: biological term
Association: gene-biological term associations from literature-supported statements describing functions of genes
Measurement: association by literature curation

Genes (493):
ADA, KIR3DL1, MX1, PDCD1, CD8A, IL18BP, SH2D1A, IFNGR2, GAS6, IL6, XRCC1, PRDM1, MDM2, PTPN22, NBN, ACKR3, CXCR5, TNFSF12, SLAMF1, CLEC7A, PARP1, NLRP1, IL1B, MIR181A2, DPP4,
HAVCR1, TNFSF10, SFTPD, CD46, VKORC1, IFN1@, NGF, NR1H4, FCN1, WDFY4, ATG5, CBLB, TNFRSF1A, RETN, APOH, IRAK3, PIK3C3, IFIH1, ORM1, TNFRSF1B, SERPINE1, IKZF3, ACP1, CD28, CLEC4C,
IFNK, DOCK8, MAP4K3, ABCC2, SLC15A4, CGB3, IL2RA, ELF1, ARID3A, STAT4, CAMK4, GSR, TNFSF11, ZPBP2, PIGF, IL4, PRKCD, ANXA2, THBD, CD8B, IRF5, AMH, NOTCH1, KIR2DS5, MUC16,
KIR3DS1, CFHR3, IL2, RFC1, CD40LG, B2M, RECK, CCL2, IGFBP3, IL27, S100A12, STAT2, CCR6, TNFRSF13B, CD55, ADIPQTL4, NOS3, HRES1, ESR1, EDN1, LYN, CCR4, IL37, SP1, MMP9,
TNFRSF8, C2, UBASH3A, SOCS1, NT5E, TNFSF13B, C1QC, BLTP3A, CXCR3, IKBKE, ENG, FCGR3B, NAA25, BTNL2, HLA-DRB5, HLA-DQB1, BCL2L14, TYK2, FCGR1A, SIGLEC1, FCN3, HLA-DRB1, S100A8, BAK1, FABP4,
LTK, TNFRSF18, DNASE1L3, SOD2, CAT, TNFSF13, TLR3, IFNG, TBX21, ABCC1, GZMB, IL18, CFH, CDA, DRD2, LEP, CD27, HIF1A, PLAUR, GADD45A, CIITA, IL6ST, TRAF3IP2, EGFR, C3,
ITGAM, SEPTIN2, CLU, TIRAP, DNMT1, SELP, NAT2, DNASE1, GSN, CD70, IL7R, HLA-A, PDGFRB, ADAMTS13, LY9, SLC6A4, CDR1, FCGR2B, MAPK1, NFE2L2, TNF, UBE2L3, MECP2, BLK, CD59,
ZAP70, DEFA1A3, CD19, TNFRSF14, C4A, SPI1, RIPK2, CD247, MIR17, MIR3148, PXK, JUN, IKZF2, CD38, PHLDB1, C5, IFNL1, IL23A, HLA-B, SIRPG, C1QA, KRT15, VEGFA, FCN2, PIK3CD,
OGG1, BCL2, CYP21A1P, TP53, APOC3, C1QB, TRIM21, PRL, HMOX1, TLR8, IGF1, PRKCB, ABCC3, IFNGR1, SEMA3A, DKK1, CYP1A1, SSB, DDX6, MBD2, MIR146A, FASLG, MICA, NCF2, APOL1,
SLAMF7, VCAM1, E2F1, MIR125B2, TNFRSF11B, INHBA, CALCA, JAK1, PTK2B, LTA, MIR125B1, SELE, CCR7, KIR2DL2, CYP21A2, FCGR2A, CD274, ITGAL, GSTM1, MDGA2, GHRL, S100A9, STAT6, MAVS, KIAA0319L,
CEBPB, MBL2, IRAK1, SIRT1, IKZF1, RPLP2, HAMP, SELL, KLRC1, MIR29B2, ACSL5, CHRM3, TREM1, GATA3, LUM, CHGA, ERCC2, TLR9, TNIP1, PAPPA, NFKBIA, MAN2A1, CYP19A1, KRAS, EFNA2,
CRP, CFHR1, TRAF1, IL10RB, NFKBIL1, TLR5, MIR31, TIMD4, MMP2, RPLP1, PTEN, HLA-DMA, MYO9B, HAVCR2, IFNB1, ITPR3, IL17A, KDR, FCER1A, CR2, PCNA, IL21R, BDNF, SERPINB2, HLA-G,
CXCR4, IL17B, IL3RA, TLR4, TNFRSF6B, MIR155, SIGIRR, SLEB3, CPD, PDHX, LILRB1, NR3C1, ANXA5, AXL, SDC1, SNRNP70, PRF1, CDH1, RASGRP1, IL10, CASP3, CTLA4, CR1, SOD1, PROCR,
IL1RN, PHRF1, TMEM39A, IL22, SHBG, GABRA1, DEFB4A, CDKN1A, MIR29B1, CCL5, HSPA4, CD226, KLRK1, TRAF6, NFKB1, SPP1, ELAVL1, MIR145, HLA-DPB1, LILRA2, PEPD, CD36, IL10RA, MFGE8, IL17F,
BTLA, IL6R, IFNA2, CXCL13, CD83, TNFSF4, ICAM1, JAZF1, IRF3, MIR142, MBP, LEPQTL1, PROS1, CCR2, TSGA10, STAT3, RASGRP3, ESR2, IL1R1, HRH4, EGR2, FCRL3, MIR30A, CD177, FCGR3A,
KIR2DS2, P2RY12, CD72, CDH5, ACE, ETS1, ITGB1, LPA, DRD4, LAMC1, ADAR, AFF1, KIR2DS1, CD200R1, MIR192, TLR2, ETS2, ELANE, CST3, AGER, IL16, SLAMF6, P2RX7, MMP1, HTR1A,
IL1A, MT1A, FOXP3, PTGS1, RPLP0, VDR, PON1, CD86, INHA, ZNF423, IL23R, NLRP3, CCR5, LCN2, MTR, FAS, GIMAP5, SRSF1, S100B, RFX1, PTX3, CD44, TLR7, CD4, ANGPT2,
IGH, MIF, C4B, IGF1R, STAT1, AGT, TREX1, DEFB1, CXCL12, MT2A, HSP90B1, HMGB1, PDCD1LG2, IFNA1, CREM, TNFRSF13C, IL33, TGFB1, YWHAB, OAS1, TNFAIP3, FLT1, MEFV, MIR205, PTK2,
MTMR3, PLSCR1, IRF7, KCNA3, C7, SYK, HNRNPA2B1, CD40, MTOR, PPARG, OAZ1, NAMPT, MIR224, F5, IL12B, PRKAR2B, CXCL8, NIN, ICOS, CD244, IRF8, NRP1, LAIR1, ADIPOQ, APOE,
IL21, SLEH1, CD200, CYBA, NAT1, OSMR, ITGB3, PPP2CA, BCHE, CFHR4, TNXB, LAT, SLC11A1, CD24, IFNAR1, CALR, BANK1, IFIT3
